# ZNF397 (zinc finger protein 397)

Organism: Homo sapiens
Source: ChEA3 tissue library, endocrine glands
Content: genes co-expressed with the factor in samples of this tissue

Co-expressed genes (300):
PPIL6, KLHL33, CTC-543D15.1, LANCL3, RSKR, BCL11A, SPN, CTD-2542C24.2, HNRNPA1P54, SCN3B, ZBP1, C5AR2, LRMDA, IGHVII-30-43, AMD1P4, RP11-473P24.2, GJD2, PEAK3, FAM227A, TMC7, RP11-34P1.1, LILRA5, PODNL1, ZNF670-ZNF695, GRM3,
TMEM130, RP11-515E23.1, RP11-229P13.2, BTBD7P1, KCNB1, MYO18A, CCL5, SLC35E3, APOF, AL354828.2, MS4A10, LTO1, VTI1A, REXO1L1P, RAD52, RPL21P135, CARD8, AP005901.1, RP11-294O2.1, SANBR, ZNF26, ZNF66, CHST5, IDO2, PHACTR3,
MPV17L, RAB42, TRIM52, PUS10, ZNF366, PPM1K, UPB1, ZNF527, TCF23, KCNA7, RP11-7D5.2, FBXO36, AP4S1, RGMA, AP003068.18, MITD1, ZNF382, ACOT13, PDE6A, CMB9-22P13.1, MIR9-1HG, NPFFR1, ZNF320, RCSD1, NPC1L1,
SDHAF4, DNAJC18, SCLY, RP11-252A24.2, CADPS, GABPB2, POU5F2, MMACHC, ZNF506, METTL16, FBXO48, MSH5, MTCO2P2, SLITRK2, MYADML, RP5-1000K24.2, KIRREL3, ZDHHC15, PAQR7, ZNF37BP, LMBR1L, IGHVII-44-3, RP11-333E13.4, TMPRSS7, ZNF268,
CTRC, POLR3K, ANKS1B, GNRHR2, ALOX15, AC092933.4, CFAP20DC, SLC6A4, BCDIN3D, RIPOR2, LRRC28, DENND2C, TSPAN10, PSMG4, RP11-339B9.1, BSND, TTYH1, LDHAL6A, ZNF347, PNPLA5, RTBDN, DNMT3A, INTS3, PGBD4, PRSS27,
GOLGA6L1, CTB-134H23.3, RP4-803A2.1, CMC2, C2orf92, FOXP1, RP4-701O16.5, OPRD1, AQP6, ABCB9, ABHD1, HAP1, SEC14L6, RP11-57C19.2, RP11-613F7.1, RP1-228H13.1, ARL11, MTHFD2P2, FAM47B, TMEM239, ARF1P2, ST13P15, DAOA, CD3G, RP11-797H7.1,
EEF1GP7, USP8, CYP51A1P1, AC156455.2, TPK1, H3P36, RP11-111F16.2, NDNF, SCIN, CEP89, GAPDHP62, SHISAL2A, SCIMP, DENND2A, BCL2L14, HSPB2-C11orf52, COX4I1P2, SPATA31C1, GLIPR1L2, SPG7, EEF1GP3, VWA2, RP3-403A15.5, INO80C, SPACA9,
SLC2A11, ITK, HHIPL1, METTL2A, SLC7A10, RP11-804M7.1, AC006509.7, RHBG, HSPB2, TYW5, RP11-9D8.1, METTL22, IRGM, CLDN11, ZFR2, RPS12P26, GIPC2, GPR85, ZNF713, RP11-467J12.4, SUN3, RP13-198D9.4, DAPK1, LIPH, CACNA1D,
ZBTB25, GPALPP1, CFAP92, PAN3, HSPE1P10, MPP4, AC005281.1, PIWIL2, RAB3IP, ZNF814, CYP2R1, RP5-961K14.2, CYB5R4, CMSS1, SPACA6, SERPINA10, RASGRP3, KAT7, RP11-777J24.1, CA6, DPP6, DMBX1, ZNF665, ZFP14, ATP6V0A2,
FMO3, IGF2BP1, PRND, KLHL6, VRK3, MARCKSL1P2, MAS1, SH2D3C, QPCTL, SLC35E2A, ZNF19, ZNF850, USP27X, SIRPB2, GPR157, RP11-544A12.5, CCT8P1, SFXN2, BCL7A, PDGFA, PPM1N, NEUROD2, LTB4R, GPM6A, BEND2,
GSTO2, AC098614.2, LIN7B, CDKL1, LSM11, SDR42E1, RPS27P29, MOK, PLAG1, INPP5B, RPL21P8, CD226, SHOX, FOLH1, OR1AB1P, RNF168, XKR4, MZB1, ZNF114, POLR2J4, GFOD1, ZSCAN5A, RNF152, MINAR2, RAD51D,
CMPK2, MCUR1, PTGES3L, MTO1, ATP5F1EP2, RNF157, THOC5, REEP6, WNT9B, FAM221A, MTND1P10, BTN3A2, NSRP1, RASA2, MRPS17P1, BORCS8, RPS6KA5, ZNF556, HSPD1P6, MTND5P9, ZNF843, UBE2F-SCLY, HRG, RPS26P31, SCYL3
